# GBAF complex (GO:0140288)

Organism: Homo sapiens
Source: miEAA, GO Annotations indirect mature

microRNAs (332):
hsa-miR-4476, hsa-miR-26a-5p, hsa-miR-320a-3p, hsa-miR-6876-5p, hsa-miR-3185, hsa-miR-5006-3p, hsa-miR-2467-5p, hsa-miR-557, hsa-miR-432-3p, hsa-miR-200a-3p, hsa-miR-7-5p, hsa-miR-6818-3p, hsa-miR-623, hsa-miR-564, hsa-miR-6856-5p, hsa-miR-335-5p, hsa-miR-6511a-5p, hsa-miR-525-3p, hsa-miR-320d, hsa-miR-196a-5p, hsa-miR-34a-5p, hsa-miR-215-5p, hsa-miR-6499-3p, hsa-miR-4328, hsa-miR-423-3p,
hsa-miR-7109-5p, hsa-miR-1307-3p, hsa-miR-4282, hsa-miR-448, hsa-miR-1287-5p, hsa-miR-203a-3p, hsa-let-7a-5p, hsa-let-7i-3p, hsa-miR-605-5p, hsa-miR-4311, hsa-miR-362-3p, hsa-miR-615-3p, hsa-miR-4477a, hsa-miR-206, hsa-miR-33a-5p, hsa-miR-4284, hsa-miR-4271, hsa-miR-524-3p, hsa-miR-193b-3p, hsa-miR-146a-5p, hsa-miR-4705, hsa-miR-192-5p, hsa-miR-4488, hsa-miR-1295a, hsa-miR-548z,
hsa-miR-15a-5p, hsa-miR-539-3p, hsa-miR-4324, hsa-miR-222-3p, hsa-miR-1252-5p, hsa-miR-4652-5p, hsa-miR-4675, hsa-miR-7854-3p, hsa-miR-25-3p, hsa-miR-6831-5p, hsa-miR-6873-3p, hsa-miR-6750-5p, hsa-miR-603, hsa-miR-6769a-5p, hsa-miR-1827, hsa-miR-589-5p, hsa-miR-544b, hsa-miR-331-3p, hsa-miR-4793-3p, hsa-miR-626, hsa-miR-3976, hsa-miR-6848-5p, hsa-miR-6795-5p, hsa-miR-5191, hsa-miR-101-3p,
hsa-miR-328-5p, hsa-miR-145-5p, hsa-miR-3176, hsa-miR-570-3p, hsa-miR-4747-5p, hsa-miR-320c, hsa-miR-6772-5p, hsa-miR-940, hsa-miR-644a, hsa-miR-619-3p, hsa-miR-6722-3p, hsa-miR-16-5p, hsa-miR-4446-3p, hsa-miR-153-3p, hsa-miR-412-3p, hsa-miR-6879-5p, hsa-miR-6887-5p, hsa-miR-7110-3p, hsa-miR-4464, hsa-miR-92a-3p, hsa-miR-378a-3p, hsa-miR-6876-3p, hsa-miR-7113-5p, hsa-miR-665, hsa-miR-6735-5p,
hsa-miR-3158-3p, hsa-miR-6807-5p, hsa-miR-4525, hsa-miR-548d-3p, hsa-miR-6516-5p, hsa-miR-26b-5p, hsa-miR-6777-5p, hsa-miR-4327, hsa-miR-7160-5p, hsa-miR-3611, hsa-miR-6079, hsa-miR-6841-3p, hsa-miR-5572, hsa-miR-582-5p, hsa-miR-3144-5p, hsa-miR-548ap-3p, hsa-miR-18a-5p, hsa-miR-5702, hsa-miR-4632-5p, hsa-miR-7153-5p, hsa-miR-23b-3p, hsa-miR-6828-5p, hsa-miR-1290, hsa-miR-4451, hsa-miR-4446-5p,
hsa-miR-3131, hsa-miR-548h-3p, hsa-miR-937-5p, hsa-miR-24-3p, hsa-miR-127-5p, hsa-miR-329-3p, hsa-miR-3529-3p, hsa-miR-3125, hsa-miR-6745, hsa-miR-3179, hsa-miR-4656, hsa-miR-4741, hsa-miR-129-5p, hsa-miR-6846-5p, hsa-miR-6870-3p, hsa-miR-3975, hsa-miR-1251-3p, hsa-miR-4697-5p, hsa-miR-6751-5p, hsa-miR-34b-3p, hsa-miR-6507-3p, hsa-miR-548l, hsa-miR-744-5p, hsa-miR-33b-5p, hsa-miR-29b-3p,
hsa-miR-8066, hsa-let-7f-5p, hsa-miR-329-5p, hsa-miR-650, hsa-miR-1294, hsa-miR-342-5p, hsa-miR-221-3p, hsa-miR-484, hsa-miR-5584-5p, hsa-miR-3916, hsa-miR-4526, hsa-miR-324-5p, hsa-miR-4483, hsa-miR-544a, hsa-miR-6873-5p, hsa-miR-5010-5p, hsa-miR-4699-5p, hsa-miR-3944-5p, hsa-miR-191-3p, hsa-miR-4533, hsa-miR-6889-5p, hsa-miR-600, hsa-miR-520h, hsa-miR-4520-5p, hsa-miR-7111-5p,
hsa-miR-4725-3p, hsa-miR-6808-5p, hsa-miR-4663, hsa-miR-7843-5p, hsa-miR-218-5p, hsa-miR-493-5p, hsa-miR-576-3p, hsa-miR-1237-5p, hsa-miR-3130-3p, hsa-miR-6077, hsa-miR-3616-3p, hsa-miR-6766-5p, hsa-miR-3973, hsa-miR-142-3p, hsa-miR-151a-5p, hsa-miR-3612, hsa-miR-98-5p, hsa-miR-507, hsa-miR-3680-3p, hsa-miR-450a-2-3p, hsa-miR-124-3p, hsa-miR-6885-5p, hsa-miR-8077, hsa-miR-199a-3p, hsa-let-7b-5p,
hsa-miR-195-5p, hsa-miR-6756-5p, hsa-miR-6783-5p, hsa-miR-3622a-5p, hsa-miR-6128, hsa-miR-29a-3p, hsa-miR-7-2-3p, hsa-miR-5196-5p, hsa-miR-363-5p, hsa-miR-490-3p, hsa-miR-6803-5p, hsa-miR-3175, hsa-miR-205-3p, hsa-miR-4723-5p, hsa-miR-4719, hsa-miR-6840-3p, hsa-miR-1293, hsa-miR-151b, hsa-miR-8485, hsa-miR-6074, hsa-miR-139-5p, hsa-miR-885-3p, hsa-miR-485-3p, hsa-miR-4472, hsa-miR-155-5p,
hsa-miR-203a-5p, hsa-miR-216a-5p, hsa-miR-1909-3p, hsa-miR-200b-5p, hsa-miR-4639-3p, hsa-miR-15b-5p, hsa-miR-92b-5p, hsa-miR-4289, hsa-miR-1275, hsa-miR-450b-5p, hsa-miR-92a-2-5p, hsa-miR-1226-5p, hsa-miR-3191-3p, hsa-miR-7977, hsa-miR-3202, hsa-miR-548bb-3p, hsa-miR-548t-3p, hsa-miR-1910-3p, hsa-miR-100-5p, hsa-miR-6884-5p, hsa-miR-3941, hsa-miR-4721, hsa-miR-6769b-5p, hsa-miR-3188, hsa-miR-3927-3p,
hsa-miR-6132, hsa-miR-186-5p, hsa-miR-6870-5p, hsa-miR-141-3p, hsa-miR-1-3p, hsa-miR-4698, hsa-miR-7-1-3p, hsa-miR-135a-3p, hsa-miR-6859-5p, hsa-miR-200a-5p, hsa-miR-506-3p, hsa-miR-494-3p, hsa-miR-199a-5p, hsa-miR-6738-3p, hsa-miR-1303, hsa-miR-6893-5p, hsa-miR-106b-3p, hsa-miR-19b-3p, hsa-miR-873-5p, hsa-miR-19a-3p, hsa-miR-4316, hsa-miR-3140-5p, hsa-miR-4504, hsa-miR-4665-5p, hsa-miR-4755-5p,
hsa-miR-486-3p, hsa-miR-4493, hsa-miR-21-5p, hsa-miR-4429, hsa-miR-4447, hsa-miR-197-3p, hsa-miR-192-3p, hsa-miR-6817-3p, hsa-miR-6721-5p, hsa-miR-6867-5p, hsa-miR-3912-3p, hsa-miR-383-3p, hsa-miR-6872-3p, hsa-miR-3135b, hsa-miR-382-3p, hsa-miR-483-5p, hsa-miR-520g-3p, hsa-miR-493-3p, hsa-miR-223-3p, hsa-miR-4260, hsa-miR-320b, hsa-miR-93-3p, hsa-miR-425-5p, hsa-miR-455-3p, hsa-miR-613,
hsa-miR-1200, hsa-miR-6758-5p, hsa-miR-143-5p, hsa-miR-4695-5p, hsa-miR-4748, hsa-miR-8063, hsa-let-7c-5p, hsa-miR-211-5p, hsa-miR-140-3p, hsa-miR-6510-3p, hsa-miR-5195-3p, hsa-miR-485-5p, hsa-miR-5698, hsa-miR-3613-3p, hsa-miR-4803, hsa-miR-6748-5p, hsa-miR-5681a, hsa-miR-326, hsa-miR-6822-5p, hsa-miR-9500, hsa-miR-548aa, hsa-miR-6780b-5p, hsa-miR-6836-5p, hsa-miR-146b-5p, hsa-miR-204-5p,
hsa-miR-611, hsa-miR-548n, hsa-miR-4436b-3p, hsa-miR-6878-5p, hsa-miR-3923, hsa-miR-548ac, hsa-miR-6810-5p
